Organism: Schizosaccharomyces pombe
Source: PomBase single-locus phenotype annotations

Genes whose perturbation gives this phenotype (1):
- pyp1 (protein tyrosine phosphatase Pyp1): pyp1delta (deletion, reporter gene assay) PMID:26108447

Phenotype: increased transcription from CRE promoter during cellular response to miconazole
A cellular process phenotype observed in the vegetative growth phase of the life cycle in which transcription from a promoter that contains one or more CRE elements occurs to a greater extent than normal during a cellular response to miconazole.
Identifier: FYPO:0005498
Synonyms: increased transcription from CRE promoter during cellular response to miconazole during vegetative growth
Parent terms: is a increased transcription from CRE promoter
